Secondary motor area, layer 2/3
Mus musculus (genes given as human orthologs), Harmonizome dataset Allen Brain Atlas Adult Mouse Brain Tissue Gene Expression Profiles

Set type: tissue
Association: gene-tissue associations by differential expression of gene across tissues
Measurement: gene expression by in situ hybridization

High expression (887):
DNAJA2, R3HDM4, ATL2, METTL3, HNRNPU, GNL2, TRIM2, ZNF43, CASC3, AP2A2, WDR48, FSCN1, IMP3, SAFB, SHANK2, CYB5D1, PACS1, PCSK2, CUX2, TNFRSF11A, ATXN7L3, OLFM2, SFXN3, ATRX, ARHGAP32,
FKBP15, CAPN5, CDC26, SYTL2, KIFAP3, ROCK1, KCNV1, CYRIB, SHISA5, EIF3C, POLDIP2, TTC13, KAT2A, HSPBP1, ARNT2, ARPC2, GOLGA2, CKAP5, ATP8B2, HTATIP2, BOD1, FBXL14, SLC61A1, TTLL11, INPP5D,
UBE4B, DPP3, ARFGAP2, GATAD2B, DNASE1L2, EMC4, SMARCC1, DYNC1H1, ZWINT, RALGAPA1, ATG9A, ZGPAT, LRRC59, MAP3K12, RPAP3, CEBPE, CTNND2, BMF, DLGAP2, LRRC4C, SRPK2, TMEM63C, TGFBR3, BSDC1, SEC61A1,
LIN7B, CTDP1, MYO9A, MAP3K10, RBM5, OSTM1, EPOR, RPE, FAM131B, SEC11A, ACTR1A, ARPP19, CHRM3, NDUFA8, OR4E2, TXN2, RAB11FIP2, SPTAN1, GNB1, TMEM151A, NLRC3, CCT5, NAIF1, CAMSAP2, RELCH,
VPS45, PIK3C2G, RBM7, IRF2BPL, STARD8, MYSM1, TUBGCP6, GABRA1, PREX1, LACTB2, STAP1, RNF169, COX18, RANBP3, SLC30A8, PPM1K, SGSM3, HEG1, PSMB10, POLB, CAP1, ABHD14A, SRM, SPIN1, TRAK2,
FAM216A, TADA1, EXTL1, UBE2B, ADRA2C, HKDC1, SNW1, MRPL48, RAB6A, FBXO11, EP300, CFAP36, TESK1, PPRC1, SRSF6, EXD2, MIDN, TBL1XR1, FXYD7, SAE1, SHBG, ZNF239, CORO1B, TMEM45A, FRS2,
ZRANB3, RPS6KA3, PPP1R21, SUSD4, ZNF771, NDRG3, PAK1, MST1R, RBM34, CTU1, MATK, MAN1A2, DACT2, CABIN1, MRPS17, UBR3, TMEM121, DYM, KIFBP, POLR2D, NEU1, IFRD1, UBE2G1, ZNF32, SH3PXD2A,
NSD3, AP4S1, MTMR3, BCAS2, ASIC4, HERC3, DPF1, GNAQ, DNAJC14, GADD45A, CACNB1, FXN, CSGALNACT1, CREG2, UXS1, CELSR2, PLA2G4E, KCNN4, AQP2, ACSM3, MRAS, YTHDF1, TOMM22, CACNG3, KBTBD12,
RNF146, SPAG7, SKAP2, OTUD4, RAPH1, SPRED2, DLGAP3, TARDBP, TUBGCP2, TMEM38A, PADI4, VPS26C, HPGDS, GRAMD1B, ZBTB42, ATL1, ARHGAP21, TRAPPC11, ADRA1D, CD3G, DDIT3, PCID2, RBP2, NCDN, CHD1L,
WDR47, IGFN1, DGKI, NLGN1, CHD5, PGK1, RNF8, ACAP3, WEE1, SMURF2, INSM2, CDC42SE2, XPNPEP1, BMP1, PDAP1, LAMP5, CXCL17, CCDC92, VAPA, MFAP1, CDCA8, OXSM, MAN1C1, BSN, NME7,
NCF4, GPR158, BORCS6, STARD3, BRK1, KLHL2, ARID4A, MYO18A, GNL1, ZCCHC3, CCK, SH2D3C, RBBP9, HVCN1, RAB17, PPM1H, CDK10, TMEM42, DMGDH, PCLO, RB1, PGM2L1, ZDHHC8, DCTN3, ZC2HC1A,
INSYN1, TMED9, KATNAL1, TRIM31, NUDT16L1, PCDH10, RUMY1, SORL1, ZBTB45, SUPV3L1, CETN1, TLNRD1, APLP2, IFFO2, H2AC15, MRPL40, NWD2, SRPX, RBM15, TRIM11, NOAZFP, CARMIL2, ITSN2, SESN2, SELENOW,
DDX46, OIP5, ADAM15, ST6GAL2, EIF2B1, UTP25, ARFIP2, RRAGD, THAP7, IKZF3, PIWIL2, GRK6, GPR26, UBTD2, RNF103, RTL6, SNX13, TMEM106A, ATP8A1, MBOAT2, DENND4A, SLC25A14, DVL2, EPOP, ZNF292,
XPO5, DSG3, TOM1, PALMD, SNUPN, SOAT2, EGLN1, FGFR1OP2, SH3BGRL3, CYFIP2, OSGEP, KLHL38, KALRN, WSB2, FAM81B, FYB1, GALNT4, BLVRB, CELF3, EVC2, ZAN, RCN3, PNISR, NECTIN3, TECPR2,
AOC3, SLC41A2, SMTNL1, CDK2AP2, TMEM106B, EPYC, TAF15, DUSP9, MORC1, POLR2G, RDM1, MARCHF9, VSIG10, KCNB1, NIPA2, ADAP1, MAK16, MDH1, PRDM15, SLC66A1, KDM5C, CASP16P, LUC7L2, MYL2, MED25,
ABCA3, USP30, LRRC73, MAFF, DMTN, C2orf69, SOX15, COX4I1, CBX6, MAPK4, TMEM238, ECHDC2, SNX3, ZNF143, NOCT, ZFC3H1, IPO5, CGGBP1, AK9, STAM, ZSCAN12, ADIPOR1, PDCD4, YEATS4, SPRY2,
RASAL2, HYKK, R3HDM1, DNAJA1, KLHL28, UTP4, BORCS7, DPYSL2, FAM124A, QRICH1, HSPA2, CPNE8, GOPC, NOL4, COMMD3, MPV17, RXYLT1, FPGT, KBTBD7, ARK2C, FGG, KCNH3, PPIC, USP7, CXorf65,
DBR1, KCNMA1, ZFAND1, EPHB6, DLGAP1, IGSF8, IL1RAPL2, NT5C, KCNG2, PPP1R37, ART1, OPCML, AGAP2, RTBDN, FBXO22, LSR, BRME1, PAK5, PRR9, TRIAP1, EXT2, ARC, OR5I1, MXD1, DHX16,
OPN1SW, FOXK1, SEPTIN1, UGT1A6, YIPF1, ESF1, STK38, STKLD1, ATP6V1B2, TPD52L2, TNKS2, C11orf68, NAPA, ANGEL1, FAM171B, CYP24A1, PRM3, SLC23A1, IGSF9B, ZDHHC24, POP1, SPECC1L, PKNOX2, TES, PAK6,
ZNF25, CCDC9, DOLPP1, KLF10, GNRHR, SMPD4, STRIP1, ATOH8, AVIL, GTF3A, DUSP18, RAB12, UBE2D3, LRRC41, SPOUT1, SETD2, YRDC, VPS13B, LMF1, CHMP4C, RNF214, OSBPL2, ASIC2, H1-3, NKAPL,
PUSL1, GALR3, AFG2A, CYB5R4, AIRIM, ZFP91, DPP8, MCTS1, TNNC1, DPP9, ZCCHC24, SEC24C, XAB2, NUP85, STUM, SH2B2, GBA2, UNC50, PCGF2, SV2B, GRAP, HYCC2, FHOD3, TSN, UVRAG,
ARL6IP5, CYP2C18, ZC3H18, HDAC9, EVI5, TMEM68, FKRP, CCDC71L, DKKL1, FUT4, CCDC88A, TTC23, MDM4, RASSF3, BEGAIN, NAF1, HOXC12, C8orf74, DCAF12L2, WIPI2, C5orf34, CARF, PSMB3, GPM6A, SACK1G,
CRACR2B, DHH, HOXB1, CAMTA2, ENSA, WDR26, USP12, RAPGEF1, TIPE2, PRKCSH, NLN, LINGO2, MKRN3, MRPL38, CARNMT1, AMIGO1, C19orf67, FAM228A, VPS13A, RAB33A, CA5A, RAD51C, TMEM11, GRM7, SLC9A9,
TMEM109, NECTIN1, DNM1L, SMARCA4, CDH12, SMYD5, AKT3, CLEC18B, TNR, TMED6, CSRNP3, BIRC6, RILPL2, PDZRN3, PACSIN1, KRT12, OSBPL8, LARP6, PSD4, CAMK1G, SCMH1, CSMD1, RSBN1, VCP, GLT8D2,
CCDC9B, DCTN6, LTK, PPP1R3G, GGA1, PMPCA, FOXC1, POFUT4, COG4, IGF1R, HMGCLL1, PSMA1, BEST1, DARS2, RBPJ, DPY19L1, SCN2A, MRPS34, FBXO41, GIPC2, GPR87, POLR1G, ARHGAP10, WHR1, CTNNA2,
JSRP1, RAB39B, SPEG, CYLD, ATP6V0A2, RIPOR1, ENC1, SNX9, CHD1, CADM2, SYNPO, F13B, PGBD5, DMAC1, HAL, TAF2, PROCR, FSTL4, KRT77, TRIM50, RGS20, PPT2, LOC101928761, JPH2, LMTK2,
ARRDC2, HIRA, RAP1GAP2, NUBP2, POP5, SLC1A4, SLC50A1, RNF38, PCDHA6, C15orf40, CCNY, DPP10, PGC, NECTIN2, CXorf66, TNNT3, CHIT1, PRR3, PDLIM7, KLHL31, RGMB, SYNGR2, HLTF, VGLL4, BICDL2,
PEBP1, ABI1, SELENOK, RNF4, EFHD2, POLR3G, GCFC2, DBX2, RRM2B, ZNF507, BAIAP2L2, ARL15, PODN, RPRD1A, QTMAN, CNOT8, AGPS, GADL1, BNIP5, HIVEP3, ACVR1B, STAT4, CEP89, KLC1, ARHGEF11,
ZMYND8, ATF7IP2, INPP4A, DTWD1, RNF217, MAT2B, TPR, EIF4E2, YPEL1, TOR1AIP2, ADNP, PLPP7, TGM6, KDM5B, ALOXE3, SLFN5, PLEKHA5, PAK1IP1, PUM2, PSMG3, CSPG5, PEX26, DTX2, MYLK3, ZNF286A,
CSNK2A2, SH3YL1, SYNGR4, PSMC3IP, FAM228B, POLG, DNM2, TMEM222, GPR55, NHERF1, MPP2, SIL1, PGGT1B, TPRG1, RLN1, EPC2, IER5L, ZSCAN30, PRADC1, GMEB2, RASGEF1B, FUT7, LOC100129520, ADAMTS9, WBP11,
GSPT1, FANCD2OS, FFAR4, TYK2, CDK11A, IRF2, BDP1, ECD, RSPH14, AP1AR, ZNF775, PRDM10, RTN4RL2, EDEM2, CDCA3, SERPINF2, F2RL1, RGL3, TJP1, CLP1, MTMR12, SPPL2C, GFOD1, PRKD2, TCEAL9,
AKT2, NRN1L, FHL2, LEO1, DDOST, ANKRD34A, TSLIG3B, CRYGS, CHKA, PMEPA1, DEFB116, HECW2, JMJD1C, ACAP1, TNFRSF13B, SLC22A25, TNFAIP6, SYT16, PPP3CC, ABCD2, SNX10, ZNF436, SLC30A4, PMM1, TTC28,
CASTOR2, AJAP1, ZFP36, SKIC8, CIMIP2B, MAGI2, OCSTAMP, KCNB2, PRICKLE2, SYNE1, CELSR3, GINS1, PURG, FLRT1, PMM2, KCNQ2, SPG21, NCF2, SLC4A11, ZDHHC16, FBXO21, TM4SF5, DCAF5, CD53, ARL16,
CCDC185, CPNE5, TRAPPC6A, PLXND1, ENO1, DPPA2, SLFN12L, GSG1L, FAM151B, CCDC125, PPME1, DDN, UNC13B, BET1L, SMYD3, NLRP4, BDNF, CLIP1, ROS1, HOMER2, TIPE1, CDK13, MIB1, CATSPERZ, MGAT2,
CD40LG, UGCG, SNRPD3, MYH10, ABLIM1, KCNQ5, PROM2, CA11, U2AF2, SEPHS2, ATP1A1, MIER2, SNRNP35, HOXB6, TMEM60, WDR37, S100A14, DGKE, C12orf57, HAUS1, PFKL, CELA2A, DNAJC21, SIPA1L1, NUP62,
FXR1, MYO1B, WFDC9, CHMP7, LDLRAD4, ZNF688, FIRRM, TGM4, PPP2R5E, PRKCB, RAB1A, MAPK11

Low expression (696):
ADRA2B, SLC22A6, GATM, NCOA4, SEMA3B, TRIM59, TRAPPC3L, CD274, ZNF226, LIPT1, SPMIP9, MAPK12, CA1, SMIM20, WIF1, MR1, GJD3, CALCR, FZD10, GALR1, SLC24A1, C1orf162, GNAT1, CD81, LMO1,
PEG3, KLKB1, HEPACAM, DNALI1, CYP2J2, LAMP1, MALL, NGFR, GJC3, TTC12, ING4, SLC36A4, SLC6A9, MED9, EML6, LRSAM1, TSPAN9, A1CF, ASTL, LRRC69, PLCD4, HCRTR2, CORIN, RHOG, CLEC12A,
PRRC2C, ATP13A5, GPR65, LOC730159, DTX3, PALLD, SCYL1, DBI, ESYT1, ARMH4, FASTKD4, SOX10, FEZ1, ANK1, LATS2, KNL1, AP1M2, CYP7A1, PTDSS2, CA14, DPP6, IL21, ODAD2, ATP5PF, MICU2,
CCNK, CLRN3, HOPX, SPON2, SLCO3A1, GDPD5, SYCE1, KIF5B, CA9, CRB1, KANK1, SLAIN1, TEAD2, FOXD3, MBTD1, TMEM63A, RPL14, CORO1C, GLOD5, IDH3A, APLP1, POU4F3, PNMA8B, DUSP11, ELOVL7,
NGDN, SLC25A13, TMC1, DND1, GSDME, BLTP2, ZNF423, ZNF219, PACS2, SEMA6D, LRP5, UFL1, QKI, SEMA4G, TULP4, RNF152, MAP1B, POP4, GLTP, ATP2C1, CDH16, CNN1, CHN2, RNF208, OLIG1,
G3BP1, NDUFS1, PRC1, CBX3, CAST, TSPAN2, AAMDC, CALML4, PDE9A, ECE2, ODAD4, CIDEB, MRPS22, SLC9A7, GK, C3AR1, ALDH5A1, ABAT, ASCC3, CD248, TBKBP1, MYO1F, OPN4, WFDC2, NAALAD2,
RPN1, CCP110, GRINA, BCAP31, ARMH3, AGA, GMPS, CDCA7, RAB30, EIF2B4, IRF6, LGALS8, TMEM147, DLX3, TSPO, PLXNC1, SLC40A1, FGFRL1, TPT1, EPGN, PHLDB1, DHRS1, INPP5B, EXD1, TRPV6,
GAB1, MBP, MAGED1, ITGB1BP2, WDR41, GPRC5B, CCNA1, NID1, NDRG1, NUDT21, SPON1, MPND, MAGEE2, CERS2, BRCA1, PLP1, BCKDHB, EPB41L3, UCKL1, GPHN, SPRY1, BBS10, CD5L, TACR3, ADCY8,
NR4A2, LMBR1L, SELENOP, NPHS2, ADAMTS1, BTLA, VTA1, NECTIN4, CTPS1, SETD7, OXT, DENND5A, BHMT2, MIS18BP1, SLC44A1, UBE2L3, MMS19, SOX11, PLTP, GNG5, SLC6A4, ARRDC3, NHERF2, RPN2, PDXK,
MTSS2, GPR137, CD300LF, ELMOD3, B4GALT4, ZDHHC20, CFDP1, CCDC157, CARHSP1, VTN, BTN1A1, SLC25A17, EPHB1, TRPC4AP, TSTD1, TSHB, MRPS28, CALR, FTCD, GRIK1, IGFBP3, OLFML1, FUNDC2, ERICH6, ALKBH4,
ACRBP, FBLN7, GBP2, MGARP, ASPH, CDH17, RNF130, SLC39A11, INTS1, RAF1, NDUFV3, SLC35E4, UNC5B, BAZ2B, GPRC5A, SLC6A13, TMEM242, AK8, RHCG, BATF, MRPL20, PSMA8, MCOLN3, CA2, ZP3,
MAP2K6, CFAP65, BOP1, VDAC3, TMEM50B, SRCAP, CEP290, RAB31, CACNA2D2, EBF3, EIF4G2, QDPR, DLC1, VPS53, GAS6, CD74, POFUT2, PYCR3, TBC1D2B, MRPL39, SLC4A8, KRT40, ORMDL3, FAM234A, NEFH,
ZNF383, RORC, UNC93A, ERGIC2, BLCAP, ZBTB20, BCL6, SNAP47, RPL35A, ANXA9, CRELD1, KRT8, IZUMO3, MTRR, SMAD5, NRSN2, NACA, FA2H, NCS1, RPS7, PRDX2, PDE6D, CLDN5, CP, UGT8,
SARNP, BCAS1, RTKN, CANX, PNPO, CLK1, CENPF, SLC22A2, IFNGR2, OSBPL9, CMTM5, WNT3A, PPP1R3A, PAQR4, CCNH, USP54, CATSPER1, FLT3LG, GPR101, AGPAT2, CHST2, TBC1D12, RHOBTB3, ICOS, CLIC6,
WSCD1, DOK7, PAX6, SLC4A4, UNC80, MNS1, CATSPERB, SLC38A1, CREB5, NFE2L3, CCT7, RPS24, ACSBG1, CENPQ, SPTLC2, FFAR2, CRYAB, IRF1, FASN, IRAG1, NEU4, LAMA1, TNFRSF17, CSRP1, TKFC,
SLCO1B3, ANKH, HEATR5B, MRPS5, NR1H3, FAM178B, KCNJ10, ASTN2, CABLES2, PTPN18, GCKR, POPDC3, GARS1, MVD, PCOLCE2, OPRK1, C1QTNF6, FLYWCH1, USP24, VSX2, PLEKHG3, LMAN2L, LGALS1, SLC29A1, ABCA9,
ABHD4, PTPRB, RCC2, MYBL1, TMEM9, SEMA5B, CLVS2, CNMD, PLEKHH1, ASPA, RALGDS, CEP70, HHATL, GSK3B, HHEX, CIAO1, NRF1, WDR46, SERPINI2, CHRNB2, ALOX5AP, MPDU1, IL16, FGFR1, CPA6,
ABHD3, KCNA10, DAD1, RGS3, TECR, SPMIP10, PTGR2, PROM1, ABCB10, CALB2, PACSIN2, ARHGEF10, TSPAN4, PICALM, GTF2F2, SLC13A1, CATSPERG, TTC24, KANSL3, RETREG1, SLC12A2, CAPN13, ENTPD6, RBM14, KCTD9,
ELAVL3, ZNRD2, FH, RFK, TNFRSF21, OGDH, ZEB1, SHMT2, SMAD7, CNPY1, ADGRF2P, MYL6, NCKAP1, IRAK1, MAG, HAGHL, MLANA, KITLG, NXPH4, TUBB4A, ADAMTS14, SMPX, TMEM207, GCLC, SEPTIN7,
ANKRD60, TSLP, AP2M1, DLL1, GLYR1, WTIP, RAB3GAP1, DKK1, SYNDIG1L, FGF21, S100A16, CD44, ACTBL2, NHLRC3, TARBP2, SERINC1, SUCLA2, FBLN1, KNDC1, P2RY2, ABHD14B, HIPK1, CDS2, ASCL2, SLC2A5,
CDH2, PNKD, TACR1, ATP6V0B, INSIG1, OPALIN, OPTN, ALDH2, CPXCR1, SLC19A1, MTRES1, SDR39U1, PAX3, BBS2, NFX1, PHF10, CD3E, METTL22, USP48, LSM12, MOBP, IFT70A, RASGRF1, ECI2, DMAP1,
AP2A1, PPOX, SLC4A7, ACSF3, VAC14, PPP1R18, SPTLC1, RAB4B, TMEM184B, STEAP4, CYB5R1, IL36A, BFSP2, VWA1, NUDT15, HTR1B, NDUFV2, PAPOLA, MARCHF2, PEMT, TEKT4, HCRTR1, CHRM2, SPATC1L, SEMA6A,
SLC25A11, TPPP3, CCDC137, PMCH, PLLP, TFB1M, IFT52, TTR, USP16, LMTK3, EPS15L1, GHRHR, DPYSL4, ACOT8, FREM1, PNCK, GFRA1, CLDN11, PTGES3, ATP5F1A, PELO, ENKD1, HCRT, DEF8, HSPH1,
SERPINB8, FNTA, SLC25A3, MED31, ADGRG6, SLC6A16, P4HB, TBX21, MRPL58, MTUS1, ELAPOR2, ATF4, COL9A1, MOG, SDF2, CNN3, CHD4, PCDHB16, MICALL1, NAE1, MAPRE3, TPP1, TMLHE, MARCHF7, DRD2,
OCLN, NTS, HEATR5A, BEND5, PDGFRB, TMPRSS15, UBLCP1, CARTPT, KIF2A, DCDC2, TAS2R42, SGK1, RHPN2, CDC14B, TJAP1, ATOX1, PLA2G12A, EVA1C, ATP4A, KRT25, ABHD15, DCAF11, PITX2, MFSD6, DNAJC16,
KMT5C, CLEC14A, NAP1L5, EVI2A, STX7, MYO1C, C4orf17, FOXA3, TMOD2, SBF1, NDE1, SCML4, NDUFS8, EHD4, MAST2, METAP1D, BEX1, LRRC1, CRYZL1, NFKB1, CHCHD10, S100G, DNAJA3, CDC16, DDX5,
NTNG1, MAP4K4, CAPZA1, JUN, MARF1, LAT, AIF1, ADSS1, AVPI1, ELOVL5, CD82, MAPK8IP2, SLC6A18, FCER1G, RBM4, MRPL4, LPCAT3, PHKB, SIRT2, BSG, CHCHD2, VCAM1, LAD1, TMEM205, SEMA4D,
TMEM125, EEIG1, DGKA, SLC29A3, UGT2B28, TPRA1, RAB21, SERINC5, DAAM2, KCNJ16, KLHL24, NUCB1, MAJIN, SLC25A5, NFYC, CNTN2, SH3BP1, COL24A1, NGB, ZNF280C, SLC24A5
